Organism: Drosophila melanogaster
Source: Alliance of Genome Resources disease annotations
Evidence codes: IEA electronic annotation

Associated genes (4):
- Hex-A (Hexokinase A): implicated via orthology, IEA based on GCK (Hsa), Gck (Mmu)
- Hex-C (Hexokinase C): implicated via orthology, IEA based on GCK (Hsa), Gck (Mmu)
- Hex-t1 (Hexokinase testis 1): implicated via orthology, IEA based on GCK (Hsa), Gck (Mmu)
- Hex-t2 (Hexokinase testis 2): implicated via orthology, IEA based on GCK (Hsa), Gck (Mmu)

Disease: familial hyperinsulinemic hypoglycemia 3
A hyperinsulinemic hypoglycemia characterized by autosomal dominant inheritance of a reduced threshold for insulin release and hypoglycemia induced by fasting or protein rich meals that has material basis in activating mutations in the GCK gene on chromosome 7p13.
Identifier: DOID:0070216
Synonyms: HHF3; hyperinsulinemic hypoglycemia due to glucokinase deficiency; hyperinsulinism due to glucokinase deficiency
Parent terms: is a autosomal dominant disease; is a hyperinsulinemic hypoglycemia
